Organism: Rattus norvegicus
Source: Alliance of Genome Resources disease annotations
Evidence codes: IEA electronic annotation

Associated genes (1):
- Cd96 (CD96 molecule): implicated via orthology, IEA based on CD96 (Hsa)

Disease: C syndrome
A syndrome characterized by trigonocephaly, psychomotor retardation, hypotonia, variable cardiac defects, redundant skin, and dysmorphic facial features that has material basis in heterozygous mutation in the CD96 gene on chromosome 3q13.1-q13.2.
Identifier: DOID:0111581
Synonyms: Opitz C trigonocephaly; Opitz trigonocephaly C syndrome; Opitz trigonocephaly syndrome; OTCS; trigonocephaly C syndrome; trigonocephaly syndrome
Parent terms: is a autosomal dominant disease; is a intellectual disability; is a syndrome; is a craniosynostosis; is a skin disease; is a Facies; is a Psychomotor Disorders
